# phosphatidylethanolamine transfer activity

Organism: Gallus gallus
Source: Gene Ontology annotations
Aspect: molecular function
Evidence codes: IBA biological aspect of ancestor; IEA electronic annotation

Removes phosphatidylethanolamine from a membrane or a monolayer lipid particle, transports it through the aqueous phase while protected in a hydrophobic pocket, and brings it to an acceptor membrane or lipid particle.

Genes annotated directly (1):
- PLTP (phospholipid transfer protein): enables, IBA; IEA

Identifier: GO:1904121
Synonyms: phosphatidylethanolamine carrier activity
Parent terms: is a phospholipid transfer activity
